SCARNA17 (Homo sapiens): relations recorded in curated interaction databases

SCARNA17 interacts with HNRNPH1 (BioGRID) [PMID 26760575]; HNRNPL (BioGRID) [PMID 28611215]; VIRMA (BioGRID) [PMID 29507755].